Organism: Candida albicans SC5314
Source: Gene Ontology annotations
Aspect: molecular function
Evidence codes: IBA biological aspect of ancestor; IGI genetic interaction; ISS sequence or structural similarity

Genes annotated directly (3):
- CTR1 (high-affinity Cu transporter): enables, IGI with SGD:S000004403, SGD:S000006328 PMID:12777486; ISS PMID:12777486; IBA
- CTR2 (low-affinity Cu transporter): enables, IBA
- CCC2 (Cu(2+)-transporting P-type ATPase): enables, ISS PMID:12067343

Further genes annotated to more specific terms (1):
- CRP1 (Crp1p)

GO term: copper ion transmembrane transporter activity
Enables the transfer of copper (Cu) ions from one side of a membrane to the other.
Identifier: GO:0005375
Parent terms: is a transition metal ion transmembrane transporter activity
Child terms with annotated genes: P-type monovalent copper transporter activity (2)
